# 42pos

Organism: Homo sapiens
Source: Enrichr library Enrichr Users Contributed Lists 2020
Set type: gene lists contributed by users
Resource: https://maayanlab.cloud/Enrichr

Up-regulated or higher (31):
- ARHGDIB (Rho GDP dissociation inhibitor beta)
- BEX2 (brain expressed X-linked 2)
- FOS (Fos proto-oncogene, AP-1 transcription factor subunit)
- NFKBIA (NFKB inhibitor alpha)
- CHCHD2P9 (coiled-coil-helix-coiled-coil-helix domain containing 2 pseudogene 9)
- GAD1 (glutamate decarboxylase 1)
- CHCHD2 (coiled-coil-helix-coiled-coil-helix domain containing 2)
- STOM (stomatin)
- SAMSN1 (SAM domain, SH3 domain and nuclear localization signals 1)
- LEPROT (leptin receptor overlapping transcript)
- FCER1G (Fc epsilon receptor Ig)
- NEAT1 (nuclear paraspeckle assembly transcript 1)
- CMTM5 (CKLF like MARVEL transmembrane domain containing 5)
- ITM2B (integral membrane protein 2B)
- RHAG (Rh associated glycoprotein)
- CD24 (CD24 molecule)
- BEX1 (brain expressed X-linked 1)
- LXN (latexin)
- GNG11 (G protein subunit gamma 11)
- INKA1 (inka box actin regulator 1)
- JUNB (JunB proto-oncogene, AP-1 transcription factor subunit)
- HCST (hematopoietic cell signal transducer)
- DLK1 (delta like non-canonical Notch ligand 1)
- TSC22D1 (TSC22 domain family member 1)
- KLF6 (KLF transcription factor 6)
- SERPINB1 (serpin family B member 1)
- MDK (midkine)
- LIMS1 (LIM zinc finger domain containing 1)
- MEST (mesoderm specific transcript)
- TIMP3 (TIMP metallopeptidase inhibitor 3)
- TLN1 (talin 1)
